Phenotype: abnormal regulation of mitotic DNA replication initiation from late origin
Species: Schizosaccharomyces pombe
Database: PomBase single-locus phenotype annotations
Description: A regulation phenotype observed in the vegetative growth phase of the life cycle in which regulation of the initiation of mitotic DNA replication from late-firing origins is abnormal.
Identifier: FYPO:0005758
Synonyms: abnormal regulation of mitotic DNA replication initiation at late origin; abnormal regulation of mitotic DNA replication initiation from late origin during vegetative growth; abnormal regulation of mitotic DNA replication initiation from late replication origin
Parent terms: is a regulation phenotype during vegetative growth; is a abnormal regulation of DNA replication initiation

Genes whose perturbation gives this phenotype (3):
- rif1 (telomere length regulator Rif1): rif1-PP1 (amino_acid_mutation, Not assayed or wild type, quantitative PCR) PMID:24656819; rif1delta (deletion, quantitative PCR) PMID:24656819
- sgo2 (shugoshin Sgo2): sgo2delta (deletion, Other) PMID:26804021
- taz1 (telomere length regulator): taz1delta (deletion, quantitative PCR) PMID:22987637
